Organism: Macaca mulatta
Source: Gene Ontology annotations
Aspect: molecular function
Evidence codes: IBA biological aspect of ancestor; IEA electronic annotation; ISS sequence or structural similarity

Genes annotated directly (2):
- LPL: enables, IEA; IBA; ISS
- LIPG: enables, IBA; IEA

Genes annotated directly: enables, IBA (6):
DAGLA, LIPC, PNLIP, PNLIPRP1, PNLIPRP2, PNLIPRP3

GO term: lipoprotein lipase activity
Catalysis of the reaction: triacylglycerol + H2O = diacylglycerol + a carboxylate, where the triacylglycerol is part of a lipoprotein. May also hydrolyze diacylglycerol and phospholipids present in lipoproteins.
Identifier: GO:0004465
Parent terms: is a triacylglycerol lipase activity
